# EPAS1 (endothelial PAS domain protein 1)

Organism: Homo sapiens
Source: TFLink, small-scale evidence

Targets (14):
- TEK (TEK receptor tyrosine kinase): inferred by curator [TRED]; PMID 17202159
- CA9 (carbonic anhydrase 9): chromatin immunoprecipitation assay, inferred by curator [GTRD, TRED, TRRUST]; PMID 17202159, 29087512, 12171890, 27924024
- MSC (musculin): chromatin immunoprecipitation assay, inferred by curator [GTRD, TRRUST]; PMID 29087512, 27924024, 21081659
- COL10A1 (collagen type X alpha 1 chain): inferred by curator [TRRUST]; PMID 29087512, 20495570
- VEGFA (vascular endothelial growth factor A): chromatin immunoprecipitation assay, inferred by curator [GTRD, HTRI, IntAct_via_DoRothEA, KEGG_via_DoRothEA, ReMap, TFe_via_DoRothEA, TRED, TRRUST]; PMID 11301389, 11751212, 22458515, 24234451, 27899662, 29126285 and 10 more
- MMP14 (matrix metallopeptidase 14): inferred by curator [TRRUST]; PMID 15592504, 29087512
- FLT1 (fms related receptor tyrosine kinase 1): inferred by curator [TRED, TRRUST]; PMID 17202159, 15192019, 29087512, 19616846
- PTPRZ1 (protein tyrosine phosphatase receptor type Z1): inferred by curator [TRRUST]; PMID 20224786, 29087512
- NOS3 (nitric oxide synthase 3): inferred by curator [TRED]; PMID 17202159
- CCR7 (C-C motif chemokine receptor 7): chromatin immunoprecipitation assay, inferred by curator [GTRD, TRRUST]; PMID 19305150, 29087512, 27924024
- SERPINE1 (serpin family E member 1): chromatin immunoprecipitation assay, electrophoretic mobility shift assay, inferred by curator [GTRD, HTRI, ReMap, TRED, TRRUST]; PMID 29126285, 27924024, 15039136, 17202159, 29087512, 22900683
- USF2 (upstream transcription factor 2, c-fos interacting): inferred by curator [TRRUST]; PMID 23991099, 29087512
- IKBKG (inhibitor of nuclear factor kappa B kinase regulatory subunit gamma): inferred by curator [TRED]; PMID 17202159
- KDR (kinase insert domain receptor): inferred by curator [TRED]; PMID 17202159
